GO term: mesenchyme migration
Species: Macaca mulatta
Database: Gene Ontology annotations
Description: The process in which the population of cells that make up a mesenchyme undergo directed movement.
Identifier: GO:0090131
Parent terms: is a tissue migration; part of mesenchyme morphogenesis
Aspect: biological process
Evidence codes: ISS sequence or structural similarity

Genes annotated directly (3):
- ACTG2 (actin gamma 2, smooth muscle): involved in, ISS
- ACTC1 (actin alpha cardiac muscle 1): involved in, ISS
- ACTA2 (actin alpha 2, smooth muscle): involved in, ISS
